Pathway: IL4
Species: Mus musculus
Database: NetPath, Enrichment Map gene sets
Note: members projected from human orthologs

Genes (49):
Akt1, Atf2, Bad, Cbl, Cd40, Cebpa, Cebpb, Chuk, Crebbp, Cxcr4, Elk1, Ep300, Ets1, Grk3, H3c7, H3c8, Ikbkb, Il13, Il13ra1, Il2rg, Il4, Inpp5d, Irs2, Jak1, Jak2,
Mapk1, Mapk11, Mapk14, Mapk3, Mapk8, Ncoa3, Nfkb1, Nfkbia, Pik3ca, Pik3cd, Plcg2, Prkcd, Ptk2, Ptpn11, Ptpn6, Rasa1, Shc1, Snd1, Socs1, Spi1, Stam, Stat3, Syk, Tyk2
